# erythrokeratodermia variabilis

Organism: Rattus norvegicus
Source: Rat Genome Database disease ontology annotations
Evidence codes: ISO sequence orthology; ISS sequence or structural similarity

A skin disease that is characterized by areas of sharply demarcated, brown hyperkeratosis and has material basis in mutations in genes encoding for connexin channels proteins in the epidermis.

Genes annotated directly (3):
- Gja1 (gap junction protein, alpha 1): ISO PMID:25398053
- Gjb4 (gap junction protein, beta 4): ISO PMID:11017804; ISO PMID:12648223; ISO PMID:23037955
- Gjb3 (gap junction protein, beta 3): ISO PMID:10594760; ISO PMID:10798362; ISO PMID:15948974; 8 more

Further genes annotated to more specific terms (6):
- Ap1s1 (adaptor related protein complex 1 subunit sigma 1)
- Kdsr (3-ketodihydrosphingosine reductase)
- Krt83 (keratin 83)
- Nipal4 (NIPA-like domain containing 4)
- Perp (p53 apoptosis effector related to PMP22)
- Trpm4 (transient receptor potential cation channel, subfamily M, member 4)

Identifier: DOID:0050467
Synonyms: EKV; EKVP; erythro et keratodermia variabilis; erythrokeratodermia figurata variabilis; erythrokeratodermia variabilis et progressiva; Mendes De Costa syndrome
Parent terms: is a monogenic disease; is a keratosis; is a Erythema; is a Genetic Skin Diseases
Child terms with annotated genes: MEDNIK syndrome (1); erythrokeratodermia variabilis et progressiva 2 (1); erythrokeratodermia variabilis et progressiva 3 (1); erythrokeratodermia variabilis et progressiva 4 (1); erythrokeratodermia variabilis et progressiva 5 (1); erythrokeratodermia variabilis et progressiva 6 (1); erythrokeratodermia variabilis et progressiva 1 (3); Erythrokeratodermia Variabilis et Progressiva 7 (1); Erythrokeratodermia Variabilis, Autosomal Recessive (1); Keratoderma Palmoplantaris Transgrediens (1)
